Compound: FREMANEZUMAB
Species: Homo sapiens
Database: DGIdb

Targets (4):
- CALCB (calcitonin related polypeptide beta): inhibitor; ChEMBL
- CALCRL (calcitonin receptor like receptor): TTD
- MICU1 (mitochondrial calcium uptake 1): TTD
- CALCA (calcitonin related polypeptide alpha): inhibitor; ChEMBL
